Left spherical power 5085 raw
Homo sapiens, Enrichr library UK Biobank GWAS v1

Set type: genes mapped to variants associated with a trait
Resource: https://www.ukbiobank.ac.uk/tag/gwas/

Genes (116):
ABI3 ACAA2 ACVR2A ADAMTSL1 AGPS AKAP6 ANKRD1 ANTXR2 APH1B BICC1 BMP3 BMP4 C1GALT1 CA12 CCDC91 CD34 CD55 CDHR1 CFAP299 CNDP2 COPZ1 CRX CTNNB1 DAGLA DLG2
DOCK9 EFEMP1 EIF2S2 ETNK1 FBN1 FBN3 FCHSD1 FLT1 FRMPD2 GGACT GJD2 GNB3 GNGT2 GPD2 GRAMD1B GRIA4 GRIN2B GRM7 HIVEP3 KCNA4 KCNJ2 KCNMA1 KCNQ5 KRTAP5-6 LAMA2
LBH LMCD1 LOXL1 LRPPRC LRRC4C LRRC9 MAD2L1 ME3 MNAT1 NBEA NOG NPLOC4 NPPC NRIP1 NTM OFCC1 PBX1 PCBP3 PDE11A PNMT POLR3H POU3F2 PRL PRSS56 PSEN2
PZP QSOX2 RALY RASGEF1B RASGRF1 RBFOX1 RBX1 RCBTB1 RGR RIMBP2 RORB RPS6KA3 SACK1F SCAF11 SEPTIN4 SHISA6 SIX6 SKA2 SLC14A2 SLC16A1 SLC30A10 SLITRK6 SNAP91 SPAG4 TAFA4
TCF7L2 TEX14 TFAP2B TJP2 TOX TRAM1 TSHZ3 TTC34 USP2 USP53 VIPR2 WNT7B ZBTB38 ZIC2 ZMAT4 ZNF281
